Organism: Homo sapiens
Source: Rat Genome Database disease ontology annotations
Further genes annotated only to more specific terms: 4319
Evidence codes: IAGP association of genotype and phenotype; ISO sequence orthology

Genes annotated directly (2):
- ATM (ATM serine/threonine kinase): IAGP from ClinVar PMID:11606401
- RAD52 (RAD52 DNA repair protein): disease progression, ISO PMID:27984746

Disease: intestinal cancer
A gastrointestinal system cancer that is located in the intestine.
Identifier: DOID:10155
Synonyms: intestinal cancers; intestines cancer; malignant intestinal tumors; malignant neoplasm of intestine
Parent terms: is a gastrointestinal system cancer; is a Intestinal Neoplasms
Child terms with annotated genes: small intestine cancer (18); large intestine cancer (4313)
